Cell type: Monocyte, Breast, Triple-negative breast cancer
Species: Homo sapiens
Database: CellMarker 2.0
Cell Ontology: CL:0000576
Papers: Development and validation of a stromal immune phenotype classifier for predicting immune activity and prognosis in triple-negative breast cancer. International journal of cancer 2020 (PMID 32285442)
Tissue: Breast
Condition: Triple-negative breast cancer

Marker genes (1):
- CD14 (CD14 molecule): experiment (PMID 32285442)
